Organism: Homo sapiens
Source: Probes & Drugs

Targets (4):
- AKR1A1 (aldo-keto reductase family 1 member A1): biochemical pActivity 5.27; cellular pActivity 5.92
- AKR1B1 (aldo-keto reductase family 1 member B): inhibitor; biochemical pActivity 5.27; drug target
- AKR1B10 (aldo-keto reductase family 1 member B10): biochemical pActivity 5.02
- MAPT (microtubule associated protein tau): biochemical pActivity 5.05

Compound: sorbinil
